vitamin D3 biosynthetic process
Sus scrofa, Gene Ontology annotations

The chemical reactions and pathways resulting in the formation of vitamin D3.

Identifier: GO:1901755
Synonyms: calciol anabolism; calciol biosynthesis; calciol biosynthetic process; calciol formation; calciol synthesis; cholecalciferol biosynthesis
Parent terms: is a vitamin D biosynthetic process; is a polyol biosynthetic process
Aspect: biological process
Evidence codes: IBA biological aspect of ancestor; IEA electronic annotation

Genes annotated directly (5):
- CYP24A1 (cytochrome P450 family 24 subfamily A member 1): involved in, IEA
- CYP27A1 (cytochrome P450 family 27 subfamily A member 1): involved in, IBA; IEA
- CYP2D6 (cytochrome P450 family 2 subfamily D member 6): involved in, IEA
- CYP2R1 (cytochrome P450 family 2 subfamily R member 1): involved in, IEA
- METTL1 (methyltransferase 1, tRNA methylguanosine): involved in, IBA; IEA
